# Decreased cardiac output

Organism: Homo sapiens
Source: Human Phenotype Ontology gene annotations

A decreased volume of blood pumped by the left and right ventricle, per unit time. Cardiac output (CO) is the product of the heart rate (HR), i.e. the number of heartbeats per minute (bpm), and the stroke volume (SV), which is the volume of blood pumped from the ventricle per beat.

Genes with this phenotype in their diseases (1):
- NRAP (nebulin related anchoring protein): dilated cardiomopathy 2N (OMIM:621595, 1/1)

Identifier: HP:0033532
Parent terms: is a Abnormal cardiac output
